Organism: Mus musculus
Source: Alliance of Genome Resources disease annotations
Evidence codes: IEA electronic annotation

Associated genes (1):
- Osmr (oncostatin M receptor): implicated via orthology, IEA based on OSMR (Hsa)

Disease: primary localized cutaneous amyloidosis 1
A primary cutaneous amyloidosis that has material basis in heterozygous mutation in the gene encoding oncostatin M receptor-beta (OSMR) on chromosome 5p13.
Identifier: DOID:0080930
Synonyms: familial primary localized cutaneous amyloidosis-1; OSMR-RELATED CONDITION; PCA1; PLCA1; primary cutaneous amyloidosis 1
Parent terms: is a primary cutaneous amyloidosis
